Gene list: PMC8093144-Table 2.docx-0-Table-2 AR Cofactors In AR Pull-Down Proteins 4
Species: Homo sapiens
Database: Enrichr library Rummagene signatures
Study: PMC8093144
Set type: gene sets mined from supplementary tables of open-access papers
Resource: https://rummagene.com/

Labelled down (12):
- AP1B1 (adaptor related protein complex 1 subunit beta 1)
- CDC37 (cell division cycle 37, HSP90 cochaperone)
- CDC42 (cell division cycle 42)
- FLNA (filamin A)
- PARK7 (Parkinsonism associated deglycase)
- RACK1 (receptor for activated C kinase 1)
- SAFB (scaffold attachment factor B)
- TAF15 (TATA-box binding protein associated factor 15)
- THRAP3 (thyroid hormone receptor associated protein 3)
- TRIM21 (tripartite motif containing 21)
- UBE2N (ubiquitin conjugating enzyme E2 N)
- UBE2NL (ubiquitin conjugating enzyme E2 N like (gene/pseudogene))
